Gene set: Developmental biology
Species: Homo sapiens
Database: Enrichr library BioPlanet 2019
Set type: genes taking part in a curated pathway
Resource: https://tripod.nih.gov/bioplanet/

Genes (420):
KLF5, SEMA5A, SEMA4D, COL3A1, ARHGAP39, TGFB1, PIP5K1C, MED15, CDH4, MED24, PAK6, NCAN, PPARGC1A, AKT2, AP2A1, ACVR2A, COL4A4, NR5A2, PAK4, NRP2, TBL1XR1, AKT3, PLCG1, CD36, SMAD4,
COL5A2, SPTBN1, FGF10, ANK3, IAPP, MED29, CACNA1I, MED10, PFN1, FARP2, ITGAV, PRNP, WNT10B, MAPK12, MED19, CACNB1, CACNA1G, KCNQ2, CAP1, NTN3, PLXNB3, NUMB, HJV, YWHAB, HSP90AB1,
COL6A2, PTF1A, MED31, CDH2, FURIN, CDC42, CACNB4, PCSK6, SOS1, PTPRA, CREBBP, SMAD3, ARHGEF11, TRPC6, HDAC3, SEMA7A, COL6A6, PLXNA1, NEUROG3, MED11, NRAS, PLXNC1, SLC2A4, CNTN2, MAP2K2,
ACVR1C, COL4A2, ITGB1, NRCAM, ANK1, NEUROD1, HNF1B, NRTN, TBL1X, EVL, NR2F2, ANGPTL4, PLXNA3, WASL, ANK2, CACNA1F, ARHGAP35, COL2A1, GRB2, MEF2D, TRPC4, MED1, HELZ2, CDK8, CEBPB,
ABLIM3, HNF4A, CACNA1S, EZR, SCN4A, CD24, ACVR1B, CNTN6, PLIN1, CDK5, SMAD2, RANBP9, PFN2, SPTBN2, CREB1, DNM3, DNM1, MYL9, FYN, EGR2, CDH15, NCOA3, SCN3B, TRPC7, LEFTY2,
CDK4, TLN1, MED21, ERBB2, ST8SIA2, NOTCH1, SCN8A, MED27, CARM1, FOXA2, PAK3, TRPC5, NCOA1, TCF4, DOCK1, HNF1A, RAF1, SLC2A2, RPS6KA6, CCND3, SDCBP, ST8SIA4, UNC5B, CDK19, AGRN,
MET, UNC5D, MED20, ONECUT3, LPL, CFC1, CLASP1, RPS6KA5, SEMA4A, MAP2K6, CER1, NCOR1, PPARA, MAPK3, NFKB1, NCK2, ROBO3, PAK5, CNTN1, MYL6, CRIPTO, COL5A1, MED13L, COL6A3, NTN4,
TGS1, CTNNB1, FOXA3, COL6A5, MAPK1, NCOA6, COL6A1, MYOD1, RAC1, AGAP2, VAV2, ARTN, MYOG, EGFR, NCOR2, DPYSL2, PAK1, SCN2B, ONECUT1, MAP2K1, MED16, COL1A2, SPTBN4, ROCK1, DLG1,
SCN1B, LIMK2, SRGAP3, SPTB, AP2S1, PTPN11, COL1A1, SEMA6D, NTN1, ROBO1, MED9, KIF4A, FOXO3, INSM1, PTPRC, TRPC3, VASP, ROCK2, RGMA, CHL1, SEMA3A, GFRA1, CDON, COL9A1, MYH10,
SPTAN1, GDNF, RPS6KA3, SIAH1, MED18, RBPJ, PPARG, NKX6-1, LAMA1, PKLR, CEBPA, SPTBN5, ROBO2, STIP1, FGFR1, SCN2A, CDK1, FOXO1, MYF5, KLF4, L1CAM, WNT1, CLASP2, TNF, MYH11,
RHOA, ENAH, DPYSL4, RGMB, SRC, MEF2C, KRAS, CHD9, CLTC, CRMP1, MED4, NCOA2, PTK2, ABL2, HNF4G, MED26, AP2A2, MAFA, MED17, COL4A3, RXRA, TYROBP, KIF4B, EPHB2, PLXND1,
TCF12, TREM2, GCK, ITGA2, NODAL, ADIPOQ, PITPNA, SMARCD3, CDK5R1, UNC5C, GSK3B, RDX, SEMA3E, MED6, MYH14, MED8, RELA, BNIP2, MED12, SCN9A, ITGA2B, RPS6KA1, MYF6, MYO10, CTNNA2,
LEP, SLIT3, ABLIM2, MED14, DLG4, FES, ACVR2B, SREBF1, NFASC, RRAS, ITGA9, MYL12B, RPS6KA4, ARHGEF12, NEO1, RND1, FOXH1, NCAM1, RHOC, TRIO, KCNQ3, DPYSL3, SRGAP2, NRP1, MED30,
SLIT1, GPC1, SCN5A, SHTN1, RPS6KA2, HSP90AA1, LAMB1, GFRA4, CEBPD, DLG3, PLXNA2, CSNK2A2, MSN, AKT1, DNM2, CD72, MED25, CCNC, SOS2, FABP4, MEF2A, DCC, MED23, DPYSL5, PLXNA4,
SPTA1, NKX2-2, CSNK2A1, GFRA2, NCK1, CACNA1C, COL4A1, INS, UNC5A, PSPN, PLXNB1, MED22, MAPK14, CACNB3, CAP2, PRKCQ, ITGB3, PAX4, DRAP1, SPAG9, EP300, RAC2, CACNA1H, CTNNA1, MED7,
LAMC1, CACNB2, ITGA5, PDX1, DCX, COL4A5, AP2M1, COL9A3, CSNK2B, TRPC1, SRGAP1, MEF2B, SEMA6A, CNTNAP1, SIAH2, LIMK1, SH3GL2, MAPK11, TCF3, PCK1, CLTA, PAK2, ABLIM1, RHOG, RHOB,
SCN1A, CACNA1D, MYH9, CFL1, BOC, MED13, EBF1, HES1, ABL1, PAX6, ITGA1, SLIT2, GDF1, COL9A2, ALCAM, AP2B1, LEFTY1, HRAS, SCN3A, SCN7A
